# mRNA branch site recognition

Organism: Mus musculus
Source: Gene Ontology annotations
Aspect: biological process
Evidence codes: IEA electronic annotation

Recognition of the pre-mRNA branch site sequence by components of the assembling spliceosome.

Genes annotated directly: involved in, IEA (48):
Gm23260 Gm25939 Gm24763 Gm23345 Gm24525 Gm23628 Gm22984 Gm23788 Gm23022 Gm24497 Rnu12 Gm23744 Gm26020 Gm23502 Gm25475 Gm24840 Gm23206 Gm26108 Gm23118 Gm24623 Gm23907 Gm22973 Gm25813 Gm25360 Gm23887
Gm25259 Gm25783 Gm22423 Gm25887 Gm25202 Gm24037 Gm24764 Gm25052 Gm25007 Gm23517 Gm25106 Gm22451 Gm25703 Gm24666 Gm23661 Gm22970 Gm22073 Gm26105 Gm26256 Gm25560 Gm26316 Gm25572 Gm22958

Identifier: GO:0000348
Synonyms: nuclear mRNA branch site recognition
Parent terms: is a protein-RNA complex assembly; part of spliceosomal complex assembly
